PTC299
Homo sapiens, DGIdb

Targets (5):
- KDR (kinase insert domain receptor): TdgClinicalTrial
- ALOX5 (arachidonate 5-lipoxygenase): TTD
- VEGFA (vascular endothelial growth factor A): TTD
- FLT1 (fms related receptor tyrosine kinase 1): TdgClinicalTrial
- FLT4 (fms related receptor tyrosine kinase 4): TdgClinicalTrial
